Organism: Homo sapiens
Source: TFLink, small- and large-scale evidence

Targets (36):
- FEM1C (fem-1 homolog C)
- EVA1C (eva-1 homolog C)
- TTC1 (tetratricopeptide repeat domain 1)
- KAT8 (lysine acetyltransferase 8)
- MED21 (mediator complex subunit 21)
- ADA (adenosine deaminase)
- PIGB (phosphatidylinositol glycan anchor biosynthesis class B)
- CWC25 (CWC25 spliceosome associated protein)
- GIT2 (GIT ArfGAP 2)
- HMGN3 (high mobility group nucleosomal binding domain 3)
- RNF169 (ring finger protein 169)
- ZNF607 (zinc finger protein 607)
- WNT8A (Wnt family member 8A)
- CCPG1 (cell cycle progression 1)
- EXOSC2 (exosome component 2)
- MTFMT (mitochondrial methionyl-tRNA formyltransferase)
- HAPLN2 (hyaluronan and proteoglycan link protein 2)
- MTO1 (mitochondrial tRNA translation optimization 1)
- NLE1 (notchless homolog 1)
- ALDOA (aldolase, fructose-bisphosphate A)
- HEBP2 (heme binding protein 2)
- ADAMTS9 (ADAM metallopeptidase with thrombospondin type 1 motif 9)
- COG6 (component of oligomeric golgi complex 6)
- IFI44L (interferon induced protein 44 like)
- NOL6 (nucleolar protein 6)
- DNAJC6 (DnaJ heat shock protein family (Hsp40) member C6)
- RANBP3L (RAN binding protein 3 like)
- ANGPTL6 (angiopoietin like 6)
- LRRC8C (leucine rich repeat containing 8 VRAC subunit C)
- RND1 (Rho family GTPase 1)
- NCKAP1L (NCK associated protein 1 like)
- FES (FES proto-oncogene, tyrosine kinase)
- ANAPC5 (anaphase promoting complex subunit 5)
- ABCC12 (ATP binding cassette subfamily C member 12)
- GPR180 (G protein-coupled receptor 180)
- PAXBP1 (PAX3 and PAX7 binding protein 1)

Transcription factor: ZNF510 (zinc finger protein 510)
